Transcription factor: XRCC5 (X-ray repair cross complementing 5)
Species: Homo sapiens
Database: TFLink, small-scale evidence

Targets (4):
- ALOX15 (arachidonate 15-lipoxygenase): electrophoretic mobility shift assay [HTRI]; PMID 11196700, 22900683
- CD40 (CD40 molecule): chromatin immunoprecipitation assay, inferred by curator [GTRD, TRRUST]; PMID 17031478, 29087512, 27924024
- ERBB2 (erb-b2 receptor tyrosine kinase 2): chromatin immunoprecipitation assay, inferred by curator [GTRD, TRRUST]; PMID 22899247, 29087512, 27924024
- ETS1 (ETS proto-oncogene 1, transcription factor): inferred by curator [TRRUST]; PMID 29087512, 19836356
